RNA-binding protein and cell line: FTO K562
Species: Homo sapiens
Database: ENCODE eCLIP, as collected in the RBP Gene Set Collection v1.0
Content: genes whose RNA carries reproducible eCLIP peaks of the protein in the named cell line

Bound RNAs (475):
PKN3 PCGF3 MALSU1 TM9SF3 GAS6 HNRNPD RNF126 SLC25A36 BMI1 SREBF1 ZNF428 TLE5 HAX1 STRBP CXXC5 DNAAF4-CCPG1 DARS2 ATP11A ANP32A LAMTOR5 MAF1 PIAS4 RILPL1 SRI CDK19
CD81 CTNNB1 GLB1 TMEM120B DNPH1 TAB2 BEX4 CLPX XPO1 MAP2K1 RBPJ MIR142HG GRB2 UBE2K CUL1 XK OAZ1 PDIA4 ALDOC PDIA6 KDM3B MANF SLC39A3 HEXIM1 PSMD7
TMUB1 IGF2BP2 TMEM14B NBL1 CLIC1 CBX4 RSKR FKBP8 ANKRD23 RETREG2 KLHDC3 SDHAF1 NDUFA7 MGST3 PTPN12 HILPDA UNKL VKORC1L1 YY1 YWHAH PDRG1 RNASET2 ORAI2 GNPNAT1 PLEKHJ1
ATXN7L3 ZCCHC7 ARF6 SS18L1 ATP8B2 PPP1CC SERINC2 UAP1 PPP6R2 PIM1 ESRRA GIPR MLF1 ZBTB7A TIMM13 DTX2 HS2ST1 AGAP3 MIR4687 CTBP2 BCAT1 TMEM181 PAN2 UBE2J2 LDB1
MAD2L2 NCAPG2 ARMCX3 RPS6KA3 SLC39A7 EIPR1 NME1-NME2 ZNF787 COL18A1 AGPAT2 SCNN1D RPL39L BLVRB TNK2 SEMA7A HPCAL1 IER2 UBL4A CKLF-CMTM1 OXSR1 PPAT DYNC1LI2 MXI1 TSEN15 PTMA
ADARB1 CSNK1D SEMA4C CFD XIAP LAMTOR4 MAD1L1 VAV1 SAP30 TBL1XR1 TOLLIP TAF15 CAMTA1 UGP2 U2AF2 H2AZ2 TAF7 TFPT ABO CREBBP LINC00482 GIGYF1 DCUN1D4 GATA2-AS1 NOL4L
NDUFS6 B4GALNT4 RAP1A BICRAL AP3D1 DPH7 ANXA5 LAMTOR2 SART1 PPM1B C11orf24 SLC7A11 DRD4 ST3GAL2 VEGFA AHSA1 SEC61G ATPAF1 CDK4 ACTB YWHAB NOTCH1 EOLA2-DT SUMO3 BET1L
HYOU1 PLEKHB2 FBXO22 ZNF706 D2HGDH LINC01237 UBE2T STXBP2 NFATC1 DDX42 ZNF146 UNC119B COPB2 KCNK1 MNMIP1 TMEM203 C22orf39 C1QBP MAGEB2 SLC75A1 CMAS NEU1 LRBA PTP4A3 PSME4
NFATC2 FLOT2 ATP6V0E1 CKLF ULK1 NANS POTEE SELENOF CTBP1 DDX6 COMMD7 PIEZO1 CPSF4 NME1 PMS2P1 CTSB ZEB2 PIP5K1C VPS72 SLC35B2 ROR2 PLD3 PPP4C BCOR HOXB9
FTCD MDK MED16 C1orf159 METTL25B TMEM74B SLC35B1 ZFP91-CNTF UBAC1 RAC2 PPP2R5C SAE1 SLC12A7 RETREG3 SUMF2 EIF5A TXNL4A ANTXR2 DVL1 ANAPC11 NUDT1 UBXN6 LRRC61 CISD2 EFCAB3P1
FBXO45 NUCKS1 MICOS10 GORASP2 PDIA5 RBM14-RBM4 LINC01278 BSG ELOC GSE1 MRPL51 SQLE RBM39 DNAJB9 SRSF6 ZNF609 SRP9 MTA2 ST3GAL3 SEPTIN9 DIABLO C1QTNF12 MAN1A2 LAPTM4B HIC2
PI4KAP1 TATDN2 NUDCD2 ACYP1 STIM1 CANX ZNF316 ATP6V1F ZBED6 MYDGF ARF5 WNT5B STX6 MRPL42 TIMM17B DHCR7 EXT2 DEXI CPNE1 ARHGAP5 PPP1R15A CCDC88A ZC3H11A HOXB7 TSPAN17
NFE2L1 DDX3X NUCB1 FBL ARF3 ATP1A1 GNAS P4HA1 GPSM1 ILRUN ZNF775 PHPT1 NDUFB2 HEXB SERPINB9 SBNO2 VEGFB SMIM15 PIK3CB VAPA DYRK1A SPEN SNRPF GNB1 AGAP1
KLHL24 FZR1 ZFPM1 ARPC5L ARFRP1 LINC02320 GDI1 EMC7 TMC6 SYNCRIP YWHAZ GADD45A TMEM170A ARL6IP1 NME4 TBC1D5 SPIN4 JAG2 MBD3 B4GALT5 TGFB1 GLRX5 NR3C1 PPP1CB TDP2
MORF4L1 SLC19A1 RNF26 TSLIG3B SRSF9 RANBP1 HSDL1 EHMT1 VBP1 VHL ADISSP DDX5 ALDH18A1 CHST2 ARHGEF2 MTCL1 TNKS SDF2L1 PHF10 FOXRED1 ANKRD39 TPGS1 TGFBR1 MIDN KDM2B
REXO2 ACTN4 GABARAPL2 AHCYL1 ARL15 ERO1A MINK1 EHBP1 REPIN1 ZNF672 UQCRC1 RNF32-DT MARF1 SMIM12 TUSC3 LIG4 MMP17 TBCD ABCC4 KPNA4 GPAT4 CCNDBP1 ISYNA1 PBX2 STUB1
ATN1 BCL7C SENP3 IDH3B MRPL14 PFKL KCTD9 PGAP6 ZNF768 TMEM209 F11R KDM4B CBFA2T3 MICU2 DAZAP1 FAM178B PPP1R12C SMC3 RBM12 ATF5 BID MIR3667HG COA6 NFATC3 SNX33
ARID3A PGAM5 TAF4 HNRNPA3 COMT PDHA1 SARAF MICOS10-NBL1 TOM1 MPP1 PAIP2 TRIB3 THOC1 TMEM248 PAFAH1B1 DCTD MAGED2 LEPR TFG COMMD3-BMI1 CERS2 MIEN1 SLC31A1 C21orf58 PUM2
NEAT1 ZFP91 RER1 EMP3 SUZ12P1 C19orf25 HIRA SLC7A5 KIAA2013 FOXK1 NOXA1 ANKRD11 FOXK2 CCPG1 SDCCAG8 HNRNPUL1 GAK MIR17HG LAPTM4A SLC4A2 TAF1 CD63 ZNF595 KRT10 CDC16
